Dengue virus 4 RNA-dependent RNA polymerase NS5 (gene: flavivirus polyprotein)
Homo sapiens, Enrichr library Virus-Host PPI P-HIPSTer 2020

Set type: human proteins that interact, or are predicted to interact, with a virus or viral protein
Resource: http://phipster.org/

Genes (16):
- ESR1 (estrogen receptor 1)
- GRB2 (growth factor receptor bound protein 2)
- STAT1 (signal transducer and activator of transcription 1)
- YWHAB (tyrosine 3-monooxygenase/tryptophan 5-monooxygenase activation protein beta)
- YWHAE (tyrosine 3-monooxygenase/tryptophan 5-monooxygenase activation protein epsilon)
- YWHAG (tyrosine 3-monooxygenase/tryptophan 5-monooxygenase activation protein gamma)
- VCP (valosin containing protein)
- CTNNB1 (catenin beta 1)
- APP (amyloid beta precursor protein)
- YWHAQ (tyrosine 3-monooxygenase/tryptophan 5-monooxygenase activation protein theta)
- HSPA4 (heat shock protein family A (Hsp70) member 4)
- BRCA1 (BRCA1 DNA repair associated)
- EP300 (EP300 lysine acetyltransferase)
- CDK2 (cyclin dependent kinase 2)
- YWHAZ (tyrosine 3-monooxygenase/tryptophan 5-monooxygenase activation protein zeta)
- SPTAN1 (spectrin alpha, non-erythrocytic 1)
